RAD21 (RAD21 cohesin complex component) (part 3 of 14)
Homo sapiens, GTRD 20.06

Method: at least one ChIP-seq meta-cluster of the factor in the promoter, -1000 to +100 bp from the transcription start site

Bound genes, continued:
TMEM102, OR7E14P, HNRNPC, TRAF7, MIR4802, EFNB2, AC008622.2, RNLS, SERF2, ENSG00000237021, UBQLN1-AS1, RSAD1, LOC105375483, SEPTIN7P13, TSPOAP1-AS1, AC034213.1, RNU4-44P, BNIP3P45, CCDC85B, CNRIP1, ENSG00000174840, PRKCI, KIFC3, MIR4535, SNAPC3,
CORO2B, DEDD, STEAP2-AS1, FAM133GP, PPIAP46, AL035658.1, AL080313.1, BTN3A2, PLA2R1, ADAM17, MIR4425, CLEC2D, AL161729.1, LOC105374971, RPSAP54, MKNK1, KRT18P12, APOD, TAL1, CPVL-AS2, ENSG00000258741, LOC124907978, ENSG00000281273, PCOLCE, BBLN,
GPSM2, TRIM15, TPBG, DUSP18, WBP11, IRAG2, MTCH2P3, RASGRP4, RPL21P128, ARMC12, RNU7-143P, PARD6A, ITGA7, HAS1, SERTM2, UFM1, LINC02530, ENSG00000231909, PROCA1, RDH11, TNFRSF11B, LOC112268270, ADCY8, MGAT4A, ENSG00000258256,
TMED7-TICAM2, SPACA1, HDAC6, ENSG00000227969, RPS2P23, ENSG00000270435, ATP6V1C2, ENSG00000233118, PSG4, ENSG00000279392, MIR1244-2, CHRM1, ENSG00000277502, ZSCAN30, AP005136.3, EXOG, SPAG6, TRGJ1, FANCB, ENSG00000248780, LOC100287792, GLOD4, TCF20, LINC01234, TMEM253,
AC017083.1, SLC17A1, ENSG00000255518, ENSG00000251550, MMP3, ENSG00000256879, ENSG00000277227, TAMALIN, ENSG00000255968, P2RY11, ZNF417, ENSG00000270705, ENSG00000229276, TRAJ23, LOC100505774, ELK3, CDK15, OXSR1, FAXDC2, ENSG00000259115, ACMSD, ENSG00000258685, APTR, ENSG00000230438, CA11,
SPR, LINC00460, CPSF1P1, ANLN, ENSG00000249846, ENSG00000227254, LOC105371296, SFXN5, Telomerase-vert, ENSG00000235237, AL031651.1, TBX5-AS1, AC126177.3, SUGCT, AC040170.1, GOLT1A, ZNF341, MUSK, SZT2, TXLNG, FBXO34-AS1, ARHGEF25, ENSG00000263917, OR7E29P, ELP4,
MMAB, SNORD3J, FAM50A, AC102941.1, ESRRA, ENSG00000278868, AC005324.5, ENSG00000279993, CAVIN3, CNTNAP1, ENSG00000233105, ENSG00000229947, GSTM4, XRRA1, GPRC5D-AS1, ARL9, RNF13, ENSG00000283142, SHQ1, AC131274.1, IQCF6, KNTC1, ENSG00000274915, STAM-DT, ENSG00000224361,
LOC124903101, MIR187, ACTL6A, HNRNPUL1, ZNHIT3, ENSG00000280168, CORO7, ZNF821, RNU6-356P, AL139246.4, CTB-1I21.1, LFNG, RNA5SP443, RNF212-DT, XKRX, RABGAP1L, AC022966.1, AC242842.1, RAB9B, ENSG00000271943, ASPNAT, AC244517.4, AC022929.2, SLC25A32, PARL,
ENSG00000233797, PPIA, LINC01370, ENSG00000231004, NLGN2, VRK1, STMN2, ENSG00000269354, ZNF616, WNT7B, RNU6-781P, IGLV1-41, IFTAP, UBE2O, ENSG00000250923, CPA5, RNU6-101P, MBD6, PFKFB4, MTMR2, MACC1-OT1, ENSG00000254275, AC110769.1, MIR181D, MAST4,
CDC42EP4, ENSG00000228547, RN7SL237P, ENSG00000213003, DNAJC28, AC008115.1, OSM, RNU6-858P, ENSG00000238151, ZKSCAN3, AP003059.2, RNU6-1337P, ENSG00000224093, SNORA73A, RNU6-111P, ENSG00000281490, ERN2, IRF5, PWP2, DSE, MFHAS1, GPIHBP1, TCEAL4P1, SYNDIG1, ENSG00000217786,
ENSG00000136315, MGMT, ZBTB7B, ENSG00000280035, ENSG00000268869, ENSG00000271573, MORC2, PPP1R14B-AS1, LINC01460, MIR559, CCDC30, BARHL2, DNAH3, LINC02274, UNKL, ENSG00000253460, ZBTB1, RPL36AP26, UTRN, RNU6-97P, ENSG00000257611, ST8SIA2, PLIN5, ENSG00000184523, TMED2,
ZNF680, AC092954.1, TMEM38A, ENSG00000203321, ENSG00000253079, ENSG00000232098, AL590666.1, PSIP1, AL358472.4, SERPINB5, LINC01962, USP7, FOSL1, ENSG00000228704, ENSG00000226363, FCHO1, MTND1P16, TMEM259, ACNATP, SF3A2, AC113608.2, SEMA6C, AC124069.1, PHETA1, LINC02194,
RNA5SP190, ENSG00000228525, FAIM2, TUBB8, RNU6-765P, PRAC2, ENSG00000259734, KLHDC8A, AC009053.2, ENSG00000263606, PLS3, AQP7, C3orf85, WNK2, TDH, ENSG00000260519, ECHDC2, ENSG00000266960, AC132192.1, GABRR2, LINC00706, CSH2, KIRREL3, CERS4, ARL6IP4,
ENSG00000255065, ENSG00000236710, BAIAP2L2, PRUNE2, ENSG00000262097, MRPL18, MT-TH, ENSG00000239539, ENSG00000266364, BMAL2, ENSG00000272677, ENSG00000259318, AC008060.2, CLDN23, LOC101926948, PAPPA2, ERO1B, ETNK1-DT, EEPD1, MSANTD4, PHF10, PRR14, LRP11-AS1, UBL5P4, ENSG00000257924,
AC055811.3, HESX1, AC013553.3, KCNQ1OT1, KLF6, FKBP2, SLC67A1, PELI2, ENSG00000255370, SNORA9, AL161909.2, RNU6-442P, NSMCE1-DT, COPG1, RNU6-399P, CNOT7, MRPS22, TRGV5P, PABPC4L, BTC, CCDC74B, NPIPB11, AC010761.5, MED15P5, ENSG00000229466,
CRHBP, RPL36AP32, ZMYND12, RPL23AP18, CKMT2, ATP6V1B2, FXYD6-AS1, ENSG00000225176, ENSG00000259317, COPS6, DHX40, CEP83, LOC124901508, LOC105377043, VARS1, DNAL1, ATP5MFP1, AC010768.4, NUDCD2, MIR7977, HMGN1P34, ENSG00000253377, TBC1D22B, RC3H1, MIR874,
ZNF746, LOC100652967, MIR3666, ZNF462, ENSG00000232851, TMIGD3, LOC101928893, LINC00466, C11orf58, CGGBP1, OLFML1, ZNF689, AC090948.2, LINC01376, NDFIP1, SPINT2, ENSG00000178836, TM4SF1, RFX1, LINC02269, ATN1, TRPC5OS, ENSG00000266501, ENSG00000228953, ELOVL7,
FAAH2, TBC1D20, OFD1P17, DCTN6-DT, CRCT1, KCNB1, GNPTAB, KIAA1191, KCTD16, AC004543.1, ENSG00000226502, MIR549A, MIR3180-4, ENSG00000275948, RMDN2, DHX29, MAZ, EI24P1, ENSG00000278893, AC066612.2, RGS7BP, TMEM91, NOM1, LOC124906148, PRRX1,
XRN2, ENSG00000253912, AC004263.1, MT1A, ENSG00000230482, DAP, RNA5SP260, ENSG00000274381, C2CD4A, FENDRR, LOC105379350, DYNLT2, AC073842.1, TYSND1, LINC00896, PEF1, REEP4, SYMPK, AP006587.1, SNORD13D, ENSG00000248340, MIR596, TCP1P3, OR6J1, OR7E28P,
LINC01844, AC068205.2, LINC01809, OXGR1, C22orf46P, MOV10L1, FCGR3B, RNASEK, ENSG00000250409, ENSG00000246596, ENSG00000214908, AEBP1, AL731566.3, AL031710.2, XPO6, FBP2P1, NBEAP4, MIR181B2, CHAD, AL391119.1, INTS15, RN7SKP277, FCGR2A, ENSG00000258332, ENSG00000226147,
ENSG00000229389, TRIP11, TRAF6, RN7SL825P, ENSG00000226756, DEPDC1, C9orf40, RNU6-640P, RPS20, SIL1, MELTF-AS1, HERC5, VPS28, AKAP10, CLEC2B, ENSG00000240477, LINC01201, MAMDC2-AS1, AC010451.2, ANKRD10, RN7SKP284, AGT, RNU6-268P, SLC3A2, LINC01395,
SYNGR3, CDC26, FADS6, IGFBP7, HLTF-AS1, RYR2, ZNF784, ADGRG4, CCDC85A, OOEP-AS1, IFNL3, TTBK2, AC125603.3, UBE2I-AS1, ENSG00000228806, RNU7-41P, ZDHHC7, ENSG00000228776, LURAP1L-AS1, AC009087.1, GRHL1, ENSG00000259821, KLK12, ACO1, ENSG00000273179,
TRABD, S100A6, CDH9, ENSG00000248955, CYTH2, MIR4277, RNF14P4, AC012531.1, MARCHF1, FASTK, ENSG00000226472, LINC01132, SCAT2, PFKFB2, ENSG00000243385, H2BC4, ENSG00000229409, PMS2P7, TGFBR3, LINC03050, GPSM3, ENSG00000279840, MCM6, LOC124906195, SPRY1,
ACSL5, PPP1R14B, SPRED2, MPP4, GRM1, AC097358.2, RNU4-24P, ENSG00000280125, VGF, ILDR1, AC025465.3, CUTA, ENSG00000275502, RTN4IP1, AGFG1, CASP2, ENSG00000272078, AC015911.2, AC124067.1, HIST1H3C, RNU6-263P, AC096649.1, SLC38A7, RNU7-45P, ENSG00000271980,
CERS6, PPP5C, GINS2, CPSF2, ZNF763, ENSG00000234569, CC2D1A, SMG1P3, AP003393.1, ENSG00000249679, MIR941-1, NPHS1, ENSG00000279251, DUS1L, RPS13P4, PIGC, RBMX2, ENSG00000262539, NMT1, ENSG00000277427, ENSG00000271855, EDEM1, CIBAR2, AC097713.1, NDUFB5,
ENSG00000279877, ENSG00000224786, NABP2, ENSG00000260479, FGF8, ENSG00000213904, SIM1, CHAF1B, IBTK, ENSG00000231991, AC011374.2, GUCY1A1, MEOX1, DMRTB1, BID, PPP3CC, OR11A1, MAPDA, ARL4C, ENSG00000251744, ENSG00000123009, PLPPR5, ENSG00000282836, HCP5, SRMS,
MBIP, FAM216A, ENSG00000250602, SERPINA6, ENSG00000236141, LOC105372753, PPP1R3B, CFAP58, SLC30A9, IQCM, TNFRSF6B, SLC25A5, ENSG00000236355, ENSG00000256378, ENSG00000213721, ZNF827, CNOT6, TMEM114, ENSG00000167459, ENSG00000251342, SNHG26, PLG, AC005730.3, ENSG00000235218, AGPS-DT,
PTP4A1, ENSG00000271525, CDK13, CORIN-AS1, ENSG00000276528, TMEM233, IGHV1-69-2, USE1, ENSG00000229273, PRR29, CSF2, LETMD1, FEM1B, ENSG00000254187, AC006450.2, TAF1D, AP000290.1, PRDX6, ACAP1, NAV2-AS5, TMEM145, GSE1, ENSG00000254481, EGR3, ODAD4,
GJD2, DPPA4, MTND4P12, GATA3-AS1, ENSG00000259003, RNU6-947P, PLPP5, DLX1, ENSG00000279628, SEPHS1, CLRN2, ENSG00000279907, ENSG00000233821, KCNA6-AS1, TMEM82, ARHGAP23, FAM66B, LINC02669, ENSG00000270919, LINC02054, MIR548D1, LOC101927413, GALNTL6, LAYN, RPL7AP8,
ANKH, OR5A1, TM4SF4, P3H4, ABCB11, ENSG00000144785, MIR495, EHD4, CCZ1P1, PATL2, HSD11B1, TAF7, ERP29, C9orf153, LINC02860, WNT7A, LINGO1-AS2, ENSG00000223791, RNU6-875P, GMNC, FAM221B, LINC00945, RWDD4, SLC10A7, SNORA47,
ENSG00000241257, LINC01585, RNU2-41P, BPIFA4P, PSMA3, ENSG00000266824, RNU6-1187P, CCDC62, USO1, CEP70, LINC02624, AC079414.3, RNY3P16, LIN28B, RNU6-1151P, PSMC2, MICOS13, LY6H, AOX2P, SPIN3, ENSG00000252850, CH25H, RNASE3, SLC44A4, DOK5,
RNA5SP91, ACKR2, RPL12P25, DISP1, SIGLEC9, RN7SL16P, LRRC70, ENSG00000279409, ENSG00000278866, KLHL35, TIRAP, ZHX3, AC026979.3, ENSG00000250048, ENSG00000234283, SRSF10, ENSG00000231976, CTNND2, RN7SL104P, EIF5B, AC005304.3, ZFYVE16, UST, ENSG00000185960, ENSG00000267471,
ISM1, ENSG00000228700, TRIM2, RNASEK-C17orf49, CCN4, AC011500.3, PHACTR1, ENSG00000273444, ZNF319, SLIRP, ENSG00000279140, SMAD7, IGHV1-3, AL158801.3, PPIL1, RNU7-19P, RNU6ATAC7P, MAP3K21, LOC124900295, MALL, LOC124905134, ENSG00000255339, PLEKHA6, SC5D, GPR161,
ZFAND2A, RPS21-DT, ENSG00000271483, MIR760, ENSG00000245261, ENSG00000262990, STRA6, ZNF451, BTBD10P1, AC105020.5, SETD5, MIR4431, ZEB2, AC008164.1, ENSG00000249347, ENSG00000237530, FAM76B, AC127024.2, ENSG00000177447, LOC124906377, MIR4777, GPR158-AS1, SMIM36, ENSG00000267745, EPM2A,
MAN2A2, RNU6-1041P, SSBP3P3, CHCHD6, ENSG00000236208, PPBPP2, ENSG00000244061, ENSG00000260836, LOC100419016, RN7SKP270, LYPD6, RNU7-155P, ENSG00000270750, ENSG00000250767, SPCS3, LDLRAD4-AS1, SERPINF1, ENSG00000262681, LRP6, ENSG00000227835, RNASEL, AL137078.1, INSL3, AC138466.1, ZNF845,
ENSG00000224689, IFIT5, HSH2D, DPP7, CHSY1, ENSG00000266117, LOC124908058, IFT70B, ENSG00000229357, AC092574.1, NHEJ1, MVK, ENSG00000233492, LOC124900414, CSP2, RPL29P34, DHCR24, CRYBG3, POFUT3, ADAM2, ENSG00000254103, SYTL1, ENSG00000255606, SRSF7, CCND3P1,
ENSG00000270587, GUCY1A2, AC009560.1, POU2F2, AC100830.2, MLLT6, NELL2, ENSG00000244167, ENSG00000177855, CGB7, TOR4A, H1-3, ENSG00000277941, LIMCH1, ENSG00000236054, BX284656.1, ENSG00000225978, AL354696.1, ENSG00000253866, CEP192P1, SNORD49A, JAK3, ENSG00000126861, AC099541.1, ARHGAP35,
ENSG00000276302, MIR4668, ENSG00000263963, ENSG00000249540, ZMAT1, ENSG00000111780, AC026316.2, THAP6, ENSG00000248867, REL, AL360268.1, RPLP0P10, ENSG00000276397, PRRT1B, PRR15, RN7SL267P, TRAPPC2L, U3, MIR4317, MIR575, HCFC2, STT3B, ENSG00000249844, AL079307.2, AF131215.2,
PDC-AS1, IGKV1D-42, MATCAP1, KIF4A, LOC100421386, ANTXR2, LOC124900193, ENSG00000237126, STAC, CETP, FAM3D, USP22, RPL3, ENSG00000256128, CYP4F3, PLCB4, TADA3, DNAAF11, L2HGDH, ENSG00000227009, ENSG00000267751, C1orf52, TARS3, ENSG00000275540, MFN2,
KRT2, RBFA, WDR74, SPNS2, PTPMT1, SFTPC, LOC124900531, HIPK1-AS1, GACAT1, SSH2, LAPTM4A, AL590483.2, TBXA2R, RNU6-1169P, SACK1E, H3C5P, RLN1, SLC15A4, LINC01194, STIM1-AS1, AL133346.1, NOP56, COL18A1-AS2, ENSG00000215905, ENSG00000224908,
ADGRG6, UVSSA, MTMR10, AC021549.1, SAYSD1, ZMIZ1-AS1, HUS1B, HSPB9, STAMBP, DMBX1, HDAC3, ENSG00000236936, ENSG00000259316, CHST11, AL359880.1, AC099313.1, ENSG00000219027, ENSG00000279504, ISLR2-AS1, ENSG00000205625, OTUD5, DGKI, ENSG00000254283, HYAL4, ENSG00000226046,
PMPCB, CLMB, ENSG00000197582, EP300-AS1, H3C4, CCDC181, RNU6-939P, OR8J3, HM13, RSPO1, NXPE1, TMPRSS6, ENSG00000272086, ST7-AS2, GOPC, OR2I1, ZNF852, SHARPIN, OR7E105P, RBM12B-DT, LINC00158, NEUROD1, NRCAM, AL591686.1, ENSG00000279908,
AC073525.1, RN7SL253P, SEMA4G, PTH2, LINC00309, CDC42BPA, GBX2-AS1, ENSG00000229385, LINC02875, CNTN4, AC100791.2, MORN1, ENSG00000249741, ENSG00000248716, HIGD1C, LINC03042, ENSG00000243501, CHMP1B2P, AC092067.1, ENSG00000229083, APOL6, RN7SL735P, SGMS2, UGT1A5, KPNA4,
GALR3, LOC105375070, SAP18P3, ENSG00000251405, AC004257.1, CCNB2, HSD11B1-AS1, EIF6, AC064802.1, CFB, ENSG00000267384, LOC100631243, AL450270.1, AC090618.1, BRD8, SNORD65C, LINC02941, MED31, ENSG00000277694, MS4A1, B3GAT1, ENSG00000259235, MIR4434, GPR83, MAP3K15,
RNU7-88P, FAM186A, ELAVL4-AS1, MISO1, ENSG00000230990, LOC105375844, FAM167B, JCADP1, VILL, BRINP1, ENSG00000218475, ENSG00000259564, DNAJC21, LZTS1, CARD19, CHRNB2, RNA5SP93, SBDS, ENSG00000218980, ABHD14A-ACY1, LOC105377205, LOC101928965, ALDH7A1, LOC105376713, USP4,
FCGR3A, MMADHC-DT, TDRKH-AS1, AP002812.2, AL031056.2, TMX1, ENSG00000259905, IQCH, YIPF5, BIK, ABCB10, ENSG00000254843, RNA5SP361, MTMR7, QTGAL, TRPV6, PSME2P3, CES5A, TMEM11-DT, ARVCF, TMEM175, LINC01013, ZMIZ2, MIR3909, AL034548.1,
ENSG00000235647, ENSG00000234811, ENSG00000249012, CCDC38, SCO2, MIR6766, LOC100533852, MIR4749, MRPS14, CEP152, LOC124900209, CT62, PICALM, CDA, ENSG00000242598, PON2, ENSG00000231468, PEX7, HAUS7, ENSG00000253483, LINC02412, TRIT1, HNF1A-AS1, LINC02642, PTENP1,
PABIR2, MT-CO2, OBSL1, LCN12, GLB1, NDUFA2, TDRKH, DUX4L17, LINC01258, LOC100419679, NGLY1, PSMD2, ENSG00000232896, WWC2-AS1, PTGER2, ENSG00000231236, ENSG00000272967, LARP1B, MARCHF8, P2RY12, AL031587.4, NECAB3, AC242426.2, ZFX-AS1, GPR88,
DRC1, SPATA20, BACC1, CCT7, PIGPP4, PACSIN3, BAALC, ENSG00000243345, ORC2, BNIP3, LOC101927793, NOP53-AS1, LOC100288763, PGF, ENSG00000277469, CRYZL2P, TOM1L2, PDE6B, MLF1-DT, RUVBL2, GASK1B-AS1, LOC124904137, AC026471.5, RNU6-371P, ENSG00000243538,
TRIP10, ATP6V0E2-AS1, ENSG00000280178, RPS26P45, FTLP10, AL359711.2, ENSG00000259217, BSG, LEMD2, SLC38A8, AL390961.2, RNF185, ENSG00000241362, AC110760.1, RNU7-61P, SNORD83B, CSTBP1, AC009320.1, MIR4659A, ENSG00000270977, ATAD5, CD200, TRGV9, LINC02569, LOC124904072,
ADGB-DT, DUSP14, AC005224.2, IL34, GALNT1, MTREX, ENSG00000234373, TRAK1, TRBJ2-7, PANK3, FAM162A, SNORA5A, DNAJB4, CLEC10A, ENSG00000228082, SLC22A5, TICAM1, SPMIP9, ENSG00000277922, PCDHB16, DBT, MIR17HG, AC008897.2, ATMIN, SNORD38B,
SLC4A7, BDP1, OR7E158P, KRT76, HAUS4, MRPL57, RGS4, CYP27C1, ENSG00000260877, MICAL1, ENSG00000249572, EPIST, IGSF3, ABT1, AL138767.1, LOC107986208, ENSG00000212829, TNNI3, NNT, AC027307.1, RBM19, E2F3-IT1, AC243654.3, RPL12P37, MRPL14,
DEPP1, TLR10, HMSD, MLXIP, TIMP3, ENDOV, PIDD1, AL356108.1, AC005828.4, RENBP, INMT, NUP210, MLF2, CTB-30L5.1, KLHL36, ENSG00000259257, SLC31A2, KLK15, ENSG00000227417, MIR340, NRBP2, SLC43A1, CELF1, ENSG00000244493, SERPINB6,
ENSG00000267742, ENSG00000116652, LAMA3, ENSG00000233225, RN7SKP111, AC091493.1, CABP2, KCNJ6, FRG1HP, ENSG00000255641, CSTB, ALDH1L1-AS2, NDUFAF3, TOB1, BRK1, QTRT2, LINC00278, ENSG00000255508, RPL10AP9, PPP6R1, AL390961.1, PRDM9, MEG3, ZNF792, ST13P15,
CEP20, ENSG00000215002, AC000067.1, ENSG00000239792, AC119868.2, AL161645.1, BHLHE22-AS1, ENSG00000254010, ENSG00000255000, SGCA, CDH8, AC079447.1, TLR12P, GMIP, BAZ1B, DUTP3, CPSF3, SYNJ2, TBX22, DDX10P2, AC087683.2, EIF3IP2, ENSG00000278862, FSD1, APOC2,
DAZAP2, TMEM80, CAMK2A, AL354977.2, NXPH2, AC027088.2, VIPAS39, NSL1, ENSG00000236121, TGFBR1, CCP110, ENSG00000280233, HSD17B1-AS1, EMX1, CCL24, SPOPL, ENSG00000217557, AC026803.2, ANKRD13D, LINC02107, AC005519.1, GANC, HNMT, AP000697.1, DMRT2,
HRK, AC092162.2, ENSG00000234645, LINC01217, OTOAP1, NUDT16L2P, LINC01095, ENSG00000226253, AC007405.2, GPER1, ENSG00000259496, AL160004.1, ENSG00000283299, SCNN1D, AP005899.1, ABHD3, ARFGAP3, AP000424.2, DHX33, AC025278.1, TMEM106A, PHACTR2-AS1, RN7SKP247, LOC105377203, CCKAR,
OCA2, CFP, C1QA, RPTOR, AP001790.1, UBR2, MED15, AC005696.2, ERI3, MIR6079, AC004691.1, ENSG00000226664, RNU6-168P, AC142472.1, NOTO, PAPSS1, AC067817.2, LOC107985101, ENSG00000279632, CATSPERG, HMGB1P7, GUCA2A, ENSG00000223539, RNU6-406P, LOC124901604,
BTN3A3, FLVCR2-AS1, ENSG00000279957, AC118755.2, CTNNB1, ST6GALNAC4, ALDOB, RNU6-388P, FTSJ1, AC211476.2, TRAF2, STATH, MIR3165, ENSG00000255111, RPL31P4, MTCO3P40, WDR62, GSKIP, PROM2, GAPDHP50, RNA5SP248, AC080129.1, ENSG00000224129, ENSG00000264345, ENSG00000223544,
AC012508.2, RTBDN, ELAVL2, E2F8, ENSG00000279450, NME7, WDR11-DT, SUGT1-DT, ESYT3, USP45, MIR211, ZNF516-DT, ENSG00000257114, PRSS42P, FAM228B, RNU6-92P, NOVA1-DT, ENSG00000249423, LACC1, NAV2-AS4, ENSG00000268582, ADCY10P1, SH3KBP1, AC106795.3, HOXB3,
PPP1R14D, ENSG00000240328, MRNIP, SLC35B4, LINC02338, ENSG00000281769, AC131238.1, MIR3675, LOC101928881, LARP7P4, MRPS2, TASP1, PPP1R3D, MED13, ENSG00000279945, LOC124900632, ENSG00000250293, PSG8, MRPL33, SCN9A, CYB5R4, PPP1R2, ENSG00000235369, AL592078.1, AC010463.2,
RTEL1, AC012073.1, HCRTR2, SLC1A7, AC019254.1, NPPB, AC005329.3, CCNB3P1, MAPKAP1, ENSG00000240122, WASL-DT, AL450468.1, TCN2, HECW1, SAA2, HOXB-AS3, ENSG00000275312, CFTRP2, AFAP1, ENSG00000254786, SYPL2, NPY5R, RPL36AP49, SNORA13, ZSWIM3,
TOMM22P4, CASTOR1, FAM131C, GIPR, PTAR1, ENSG00000274293, ARSG, ENSG00000229840, AC099314.1, AL391097.2, FXYD3, RPL7AP73, PRDM14, DNAJC30, ZNF532, ALMS1, GUCA1B, ENSG00000145075, TRGV7, DNASE1L1, NIT1, RN7SKP168, LGALS2, CD101-AS1, MPRIP,
ENSG00000230289, RPS3, AC005355.1, RNU6-1282P, MFSD2A, GPBP1L1, AC073641.1, TMEM176A, ZNF136, ANKIB1, LITATS1, ENSG00000263934, SEMA6B, LINC00330, CHMP2B, NDUFA3, ZDHHC20P2, LPGAT1P1, PCDHB5, RPS14, ERLN, ENSG00000248128, AL356310.1, FBXO28, PPP1R42,
COMT, ENSG00000280248, ZMYM4-AS1, ZNF177, GNPDA1, AP001172.1, TTC39CP1, ENSG00000264920, LINC02218, AC011495.3, BKGD, DALRD3, SLC39A13-AS1, AC005899.3, ENSG00000230142, RPGRIP1L, LINC02140, BZW2, AC007620.2, AC005225.1, ENSG00000230852, ZFHX3, AL157832.2, LIN28A, AL606760.2,
KBTBD11-OT1, CREB5, ZC2HC1A, LOC124900311, AC008759.2, ENSG00000226564, ENSG00000235042, WNT5B, ENSG00000242735, RNU4-41P, ENSG00000239265, ENSG00000241556, IGHJ5, AC025475.1, ODR4, DVL3, AK7, ENSG00000181101, SAMD12, ENSG00000258653, SIX3-AS1, SELENOM, PADI2, AL355581.1, ALLC,
ENSG00000259786, PRLHR, CFTR-AS2, MTA3, ACOD1, GLYATL1-AS1, NUP205, ENSG00000203307, GRIN3A, RN7SL525P, PRC1, RNPC3, TMEM72, ENSG00000279384, MKS1, LOC644909, AKNA, ARSB, DPEP2NB, RNU4-67P, COL6A4P1, ZNF558, HDAC11, AC009309.1, SLC1A5,
DIAPH3, LOC124904403, ENSG00000233020, ENSG00000228043, VPS50, LOC105369147, RNU4-9P, LOC107984574, ZSWIM1, GOT1L1, S1PR2, APLP1, CYCSP2, GCK, PRDM6-AS1, PSMD11, ENSG00000213383, AC010735.2, ENSG00000226054, DPP10-AS1, LPGAT1, RCN2, LOXHD1, FTH1P6, ENSG00000229143,
ENSG00000279363, AL117341.1, SBK2, LMO7, FCGR1BP, AC147651.3, ENSG00000250461, CTSG, ENSG00000223899, ZNF407, AGO1, MTCO2P16, ENSG00000215296, GID8, RN7SL493P, AC244034.2, LINC00575, ENSG00000222693, ECT2, DIMT1P1, LINC01448, LOC196469, RPL7P30, LINC01737, CPLANE1,
HCFC1-AS1, PLXNA1, MISP, MS4A8, NEIL3, DDERMMAL, ZNF883, ENSG00000215154, ENSG00000261202, RN7SL766P, EME2, ARL2BPP6, NAGS, AL137779.1, ABI1, ENSG00000262560, MED21, CFAP95, CHD1L, TTL, ENSG00000228512, VRTN, ENSG00000257078, ZNF408, GABRR1,
CLDND1, ENSG00000238188, TMED10, VDAC2, ERFE, ENSG00000198948, ENSG00000224911, MIR6512, ROS1, LINC00347, RNU4-52P, TAF1C, IGFBP2, LINC00910, AC140118.1, ENSG00000251135, NT5C3A, NDUFB11, SLC34A1, ZNF568, PCGF5, LOC102724434, AF064860.2, ENSG00000213216, RPL35P1,
ENSG00000255457, ZNF90, TMEM139, EGR2, ENSG00000267597, LINC00869, ENSG00000234717, DYNC2I1, ENSG00000250159, NEK6, LINC02408, AC099398.1, ENSG00000248807, ENSG00000275689, WDR6, FOSB, FOXL1, FIBP, AC103591.3, ENSG00000271857, SERTAD1, ENSG00000225123, PCDHB15, HENMT1, ENSG00000237092,
CPEB3, PRPF18, LOC124900361, HRCT1, L1TD1, INTS1, ENSG00000241532, ENSG00000256407, DZANK1, CASC11, LOC124900383, RPL7P45, AMY2B, LINC00543, GTF2IRD2, OR6C1, CRLF1, ZMYND8, ENSG00000226055, ENSG00000233674, OR6C65, ATF5, ENSG00000251234, FZD4-DT, PNLIPRP1,
VCPIP1, ENSG00000267324, NR6A1, HOMER3, TM4SF19-AS1, MUTYH, MIR7-3, ENSG00000242358, SCARNA6, RSPO4, ENSG00000253100, MKI67, EPIC1, ZHX1, FBXO22, LINC01216, CCDC107, ZPBP, ENSG00000262316, NHERF2, ENSG00000223787, STXBP1, CD81-AS1, LOC643381, AL137027.1,
AGBL5, RPL7AP14, ENSG00000279604, ENSG00000259161, ZNF75A, ENSG00000239455, SLC25A51, AC120498.9, SYCP2L, PKMP3, AC025887.1, ENSG00000229658, CLHC1, ENSG00000256134, CREB3, LOC100420466, CDK11A, LOC101928525, HLA-DPA1, LINC01298, LOC105375875, ENSG00000255427, ENSG00000259093, IGHV7-56, RN7SL736P,
AC126696.1, PURG, RNU6-655P, AL359636.1, ENSG00000248993, AP001496.2, AC012645.4, UCN2, COG7, ENSG00000200741, RN7SL181P, ENSG00000258048, KRTAP2-5P, LDB1, ENSG00000227482, GRID2, NR2C2, ENSG00000257179, LINC02476, NOL9, LMAN2L, SLC28A1, NANOS3, ENSG00000283355, ZNF844,
AC063965.1, CCHCR1, FOXB2, FPGT-TNNI3K, ARHGAP10, ANKRD49, ENSG00000271625, DLX3, AC010974.1, ABCG4, SGK2, ENSG00000280129, CORO2A, NPFFR1, ADAMTS1, AC074131.1, AC010139.1, SURF1, S100A5, TSKS, ANKDD1B, ENSG00000279814, CRYGS, PRICKLE2-AS3, ENSG00000267648,
AP001412.1, SYK, ENSG00000228415, MIR4736, ZMYM6, RN7SL339P, RBM3, MIR4452, ATP1B1, SEMA5A-AS1, EFNA4, CENPQ, ABCA15P, AL662884.1, AC022733.2, SPATA6L, ENSG00000240970, AL353581.1, RNA5-8SP5, AC117944.1, ENSG00000267416, HCG18, ENSG00000213355, KIAA1958, LGALS12,
ENSG00000249140, PADI4, HSPA8P3, MIR4733HG, EPB41, LINC02317, TUBGCP5, LOC124904974, ATP6V0E1, SELENBP1, PUS1, FBL, ENSG00000224547, RFKP6, RHPN2, UBXN7, PRORSD1P, STK4, N4BP3, ENSG00000253383, AC130343.2, CAB39, PGGHG, TMEM205, LOC100421468,
AC005342.1, ACE2, OTUB1, ZNF37BP, MRM3, AC022874.1, CTAGE11P, PINK1, ENSG00000255123, TIMM10B, NMRAL1, LINC02684, ENSG00000232756, ENSG00000255972, KCNJ5-AS1, LOC100289091, ENSG00000270710, ENSG00000228248, AL359397.1, UROS, ENSG00000267166, ENSG00000266251, C1QTNF12, TBC1D2B, MIR3611,
LOC124904553, GPA33, ARHGAP11A, LINC01419, H2AC2P, RPS21, LILRB3, ENSG00000263020, AC124283.3, SACS, AADAC, SLC25A44, AC090617.1, CACHD1, CNPY1, SPPL2C, AC105219.2, ENSG00000278865, PRICKLE2-DT, CSNK2A2IP, EEF1D, PGC, RPRML, PABPN1, LINC01852,
EEF2KMT, AL139124.1, LARP7P1, ZNF252P, ENSG00000279023, ZNF595, LOC101929718, AL356608.1, AP001189.5, POLB, CCDC9, HYLS1, DTHD1, CD300LF, TXNRD3NB-1, CIDEC, AC026369.2, SRCIN1, GZMB, ENSG00000258952, GNA15-DT, ENSG00000257512, ENSG00000237166, ADAMTS16, AL139035.1,
ENSG00000228755, MVB12B, LINC01446, ENSG00000267239, TNIP3, AGBL4, PCDHB2, CCDC82, AC026202.3, MTATP6P20, AC016813.1, MRPS21P5, ERCC6L2, PLAC9, ENSG00000279609, MAB21L4, ENSG00000122872, WFDC5, ENSG00000233044, ENSG00000259059, SNORD45B, SFR1, ENSG00000213673, ENSG00000271180, TDRG1,
EEIG1, NONO, RSL1D1, KIF11, RPS3AP36, ENSG00000256950, AL445190.1, CDH26, NUDT16L1, AC009971.1, MIR1265, DUS3L, ENSG00000185203, ENSG00000169075, FAM87A, GPT, STX18, MIR219B, FHL1P1, SMCO4, KPNA1, SEZ6L, ENSG00000260290, ZNF473, MIR1283-2,
TEX15, RPL21P84, ENSG00000238287, FAM151A, C19orf38, MIR93, ENSG00000269151, RN7SL248P, AZI2, ENSG00000254678, CAMLG, AP000721.2, PLXNA2, ENSG00000274295, ENSG00000263585, RNA5SP160, FHL3, MYPOP, LINC00113, NUDT9, SLC25A24, CXCR3, LOC105369329, ENSG00000268364, CERS5,
TTYH2, RN7SL561P, DNAJB2, SSBL5P, CTSH, TOM1L1, COL27A1, FN3KRP, UGT3A2, LINC02212, RFC3P1, OSBPL8, ENSG00000242151, CLSTN2, AC084036.1, SCARNA4, LOC100419668, ENSG00000280117, USP30, LINC01775, ENSG00000224640, EPB41L2, RNA5SP116, TBX20, ENSG00000262352,
SERAC1, ENSG00000258656, ENSG00000218772, AC009961.1, AC022893.1, AC010641.1, MBNL3, PLXNB3, MARCHF5, ENSG00000261265, SPTLC1, COPS5P2, MECOM, LINC03008, COG5, ENSG00000216425, LOC124901582, PTPN21, AC110285.2, CARS1, RPL36AP41, ENSG00000267623, ENSG00000267129, RN7SL615P, SELENOH,
KL, SBF1, KRT89P, CYLD, AC010632.1, ENSG00000269110, CYB5R5, ENSG00000267654, C19orf53, ORMDL3, HDAC2, ENSG00000267827, ROCK1P1, TP73, ENSG00000259747, ABALON, REEP5, PEX10, SMCO1, ENSG00000225510, LINC02285, ANKRD62P1, FRMPD2, ENSG00000258732, AL392089.1,
ENSG00000261215, OOEP, ENSG00000234695, RPL9P16, PHOX2B, AC021491.1, ACTN4, LEFTY1, ENSG00000235035, LINC02734, AL137802.2, ENSG00000255193, ENSG00000270330, SESN1, EVI2A, ZFP3-DT, MTCH2, PPDPF, CARD16, AF241728.1, TENT4A, ENSG00000228611, HHATL, AC006111.1, ETV6,
LOC100533643, MHENCR, ENSG00000236993, LBX1, ENSG00000248578, AC243830.3, AC006058.1, MIR6076, EN2-DT, ENSG00000217404, MIR766, TIMM8A, MPHOSPH6, ENSG00000224825, MAB21L3, KRTAP5-5, KLHL6, NLGN4Y, GNG8, THAP12P8, RNU7-27P, CRKL, HAPSTR2, AP003086.1, AP001496.1,
ENSG00000226415, OLFM3, MAP3K8, TSPAN9, PIGA, NPC1, ZNF56P, FAM86EP, RNU6-132P, AC007849.1, ENSG00000250684, DNM1, LOC124904441, AP005121.2, SFMBT2, ATP2A2, ENSG00000236677, MTCO3P2, PARM1-AS1, ENSG00000282988, RPL13AP18, MARK2P12, CPNE1, SREK1IP1, ENSG00000279322,
PSMA2P3, ENSG00000266904, RPL32P30, SNORD115-22, ENSG00000232117, ENSG00000280304, ENSG00000253326, DDX4, IFNGR1, URGCP, CIT, SLC25A5-AS1, RPL18AP2, LOC101928855, ENSG00000277479, ENSG00000273106, SRGAP2B, AC145124.1, OR7E18P, ENSG00000229671, SETBP1, SUSD1, ENSG00000267335, ARPC4-TTLL3, COL19A1,
Y_RNA, PGGT1B, AC068580.1, ENOPH1, ABCF1, MIF, CRYBG2, FAM218A, AC080078.1, SLC44A2, SRRM2, RPL21P34, ENSG00000258465, MGC27382, PODXL, LAMTOR2, C22orf23, KILH, GRIK3, SPATA3-AS1, ENSG00000237874, ZNF212, LATS1, MPPED1, AC091814.1,
SLC25A43, ZNF765, FNDC1, MIR4500HG, AC090983.1, KRT33B, AL359915.1, ATP2A3, EPPIN, ENSG00000236940, ENSG00000253318, PCDH9, C1QL2, TMEM129, PMEPA1, AC104564.5, FAM241B, PDXP-DT, IRF9, BACH2, RPL24P5, ENSG00000254183, G6PC1, SMARCD2, SLC30A5,
RNFT1-DT, ENSG00000267640, ENSG00000234350, ICAM1, ZNF438, ENSG00000248515, DGKH, RPS2P16, ZNF699, ENSG00000229036, MIR6081, ENSG00000227062, AC008507.2, RN7SL4P, KRT6A, ENSG00000218213, ENSG00000235051, ANKS4B, CDH15, RNU6-1265P, MLXIPL, ALOX5AP, KRT26, SNORD90, ENSG00000229289,
KRTAP12-1, AFDN, SMC3, MDH1B, SLC4A8-AS1, ZFP90, HYCC1, ABHD17C, NOMO3, ACVR1B, AL391863.2, HBEGF, RDM1P5, RPL7AP12, LILRA4, SSTR1, SOCS5, AL162726.1, CDK9, GJB3, ENSG00000265356, LINC02722, ENSG00000272273, RCN3, RN7SL391P,
CLEC4E, LINC03015, DNAH1, SNHG28, MIR205HG, LOC102546299, PDE4D-AS1, ENSG00000253605, RNU6-716P, AL139807.1, AC026391.1, ACD, IL6ST, CEP170B, ORAI1, CTRB1, ENSG00000273129, LOC100419928, SDF2, PDPK1, ELMO1-AS1, AC004160.1, GFRA1, ENSG00000200783, ACER1,
ENSG00000225413, NSFL1C, LINC01732, EPS8L3, ENSG00000279243, GTF2I, AC140725.1, ENSG00000279196, PIWIL2, ENSG00000251373, ORC1, BECN1, KTI12, UBE2Z, ENSG00000230614, MYCN, TENM2, F10, ZNF358, ACOT2, ENSG00000259441, ARID3B, MAGI2, LRPPRC, LINC00626,
CALM1, ENSG00000227934, AC024267.6, LBP, DNAJC1, TMEM256, NDUFA12, ENSG00000198106, ST8SIA1, ENSG00000256720, CPQ, AF129408.1, ARHGEF1, SKA3, EXOC1, RHBDL3, WDR93, ENSG00000271779, MTHFD2L, SPIN4, AC009988.1, LINC03107, RNY4P7, KPNB1, RBM45,
GABRE, LINC02014, AC103809.1, TIRAP-AS1, ENSG00000258159, ENSG00000271101, ENSG00000250400, PPP1R3B-AS1, CTAGE14P, CALR, GPX3, RNU6-564P, ENSG00000239985, ENSG00000203531, ENSG00000242797, AP1G1, ZBTB44, ENSG00000278915, ENSG00000278045, NFKB2, MIR887, SNX22, RN7SL258P, LOC124904242, AC254633.1
